Gene set: TG(22:0/20:2n6/24:1(15Z))
Species: Homo sapiens
Database: Harmonizome dataset HMDB Metabolites of Enzymes
Link: http://www.hmdb.ca/metabolites/HMDB46690
Set type: metabolite
Association: protein-metabolite associations by manual literature curation
Measurement: association by literature curation

Genes (34):
- APOA1 (apolipoprotein A1)
- APOA4 (apolipoprotein A4)
- APOA5 (apolipoprotein A5)
- APOB (apolipoprotein B)
- APOC3 (apolipoprotein C3)
- APOE (apolipoprotein E)
- CD36 (CD36 molecule (CD36 blood group))
- CEL (carboxyl ester lipase)
- CES1 (carboxylesterase 1)
- CETP (cholesteryl ester transfer protein)
- CPT1A (carnitine palmitoyltransferase 1A)
- CPT1B (carnitine palmitoyltransferase 1B)
- CPT2 (carnitine palmitoyltransferase 2)
- DGAT1 (diacylglycerol O-acyltransferase 1)
- DGAT2 (diacylglycerol O-acyltransferase 2)
- LIPA (lipase A, lysosomal acid type)
- LIPC (lipase C, hepatic type)
- LIPE (lipase E, hormone sensitive type)
- LIPF (lipase F, gastric type)
- LIPG (lipase G, endothelial type)
- LPL (lipoprotein lipase)
- MGLL (monoglyceride lipase)
- MOGAT1 (monoacylglycerol O-acyltransferase 1)
- MOGAT2 (monoacylglycerol O-acyltransferase 2)
- MOGAT3 (monoacylglycerol O-acyltransferase 3)
- MTTP (microsomal triglyceride transfer protein)
- P4HB (prolyl 4-hydroxylase subunit beta)
- PLB1 (phospholipase B1)
- PNLIP (pancreatic lipase)
- PNLIPRP1 (pancreatic lipase related protein 1)
- PNLIPRP2 (pancreatic lipase related protein 2 (gene/pseudogene))
- PNPLA3 (patatin like domain 3, 1-acylglycerol-3-phosphate O-acyltransferase)
- PNPLA4 (patatin like domain 4, phospholipase and triacylglycerol lipase)
- SLC27A1 (solute carrier family 27 member 1)
